Organism: Homo sapiens
Source: Harmonizome dataset PFOCR Pathway Figure Associations 2023
Set type: pathway

Genes (14):
- CDKN2B (cyclin dependent kinase inhibitor 2B)
- HDAC1 (histone deacetylase 1)
- CKB (creatine kinase B)
- PAX3 (paired box 3)
- KRT17 (keratin 17)
- HCFC1 (host cell factor C1)
- KLF6 (KLF transcription factor 6)
- BDP1 (BDP1 general transcription factor IIIB subunit)
- CREG1 (cellular repressor of E1A stimulated genes 1)
- SP1 (Sp1 transcription factor)
- KLF10 (KLF transcription factor 10)
- RB1 (RB transcriptional corepressor 1)
- AP3M2 (adaptor related protein complex 3 subunit mu 2)
- ID1 (inhibitor of DNA binding 1)

Set: PMC2277413__F5
Gene Network B (Pathway Figure Optical Character Recognition, )
Study: PMC2277413
Link: https://pfocr.wikipathways.org/figures/PMC2277413__F5.html
